# Golgi cis cisterna membrane

Organism: Saccharomyces cerevisiae S288C
Source: Gene Ontology annotations
Aspect: cellular component
Evidence codes: IBA biological aspect of ancestor; NAS non-traceable author statement

The lipid bilayer surrounding any of the thin, flattened compartments that form the cis portion of the Golgi complex.

Genes annotated directly (5):
- GOS1 (Gos1p): located in, NAS PMID:11959998
- MSC2 (metal cation transporter MSC2): is active in, IBA
- SED5 (t-SNARE syntaxin): located in, NAS PMID:11959998
- SFT1 (Sft1p): located in, NAS PMID:11959998
- YKT6 (palmitoyltransferase YKT6): located in, NAS PMID:11959998

Complexes and other annotated entities (1):
- Golgi SNARE complex SED5-GOS1-SFT1-YKT6: located in, NAS PMID:11959998

Identifier: GO:1990674
Synonyms: cis-Golgi cisterna membrane; Golgi apparatus cis cisterna membrane
Parent terms: is a Golgi cisterna membrane; part of Golgi cis cisterna
